Organism: Homo sapiens
Source: Enrichr library Virus-Host PPI P-HIPSTer 2020
Set type: human proteins that interact, or are predicted to interact, with a virus or viral protein
Resource: http://phipster.org/

Genes (20):
CTNNB1 YWHAQ YWHAE DYNLL1 DYNLL2 ITGA4 RB1 ELAVL1 FN1 UBC SIRT1 YWHAB YWHAZ STAT1 DNAL4 ESR1 YWHAH YWHAG BRCA1 SFN

Gene list: Western equine encephalitis virus ponstructural protein P123
